# H3K4me1_Neurosphere Cultured Cells Cortex Derived

Organism: Homo sapiens
Source: Harmonizome dataset Roadmap Epigenomics Histone Modification Site Profiles
Set type: histone modification site profile
Association: gene-histone modification site profile associations by modification of histone near gene in cell or tissue
Measurement: histone DNA-binding by ChIP-seq

Genes (2163):
A2ML1 AADAT AARD ABCA11P ABCA12 ABCA15P ABCA3 ABCA5 ABCB4 ABCB7 ABCC1 ABCC13 ABCC6 ABCC6P1 ABCC8 ABCG2 ABHD12 ABHD12B ABHD16B ABHD17B ABHD18 ABHD5 ABHD6 ABI3 ABLIM2
ABLIM3 ABO ABRAXAS1 ABTB1 ACACA ACAD10 ACAD9 ACADL ACADS ACADSB ACAN ACER2 ACHE ACIN1 ACOT4 ACOT8 ACOX2 ACOXL ACP3 ACSF2 ACSL4 ACSM3 ACSM5 ACSS2 ACTL10
ACTL6B ACTR3C ACVR1 ACVR1C ACY1 ACY3 ADAM15 ADAM5 ADAMTS10 ADAMTS15 ADAMTS16 ADAMTS18 ADAMTS19 ADAMTS20 ADAMTS4 ADAMTS7 ADAMTSL3 ADARB1 ADAT2 ADCK5 ADCY2 ADCYAP1R1 ADGB ADGRG6 ADGRL4
ADGRV1 ADK ADM2 ADORA1 ADPRH ADPRM ADRA1B ADRA1D ADRA2A ADRA2C ADRB2 ADSS1 AEBP1 AFAP1L1 AFF1 AFG1L AFMID AGBL4 AGER AGK AGMAT AGPAT3 AGT AGTRAP AHCTF1
AHCY AHI1 AHSA1 AIDA AIG1 AIMP2 AJAP1 AJM1 AK5 AK8 AKAIN1 AKAP1 AKAP5 AKAP7 AKAP9 AKR1B1 AKR7A3 AKR7L AKT3 AKTIP ALDH1A2 ALDH1A3 ALDH3A2 ALDH5A1 ALDH6A1
ALDH9A1 ALDOA ALG11 ALG12 ALG14 ALG5 ALG8 ALKAL1 ALKBH1 ALKBH6 ALOX5 AMDHD1 AMIGO1 AMIGO2 AMN1 AMOT AMPD2 ANAPC16 ANAPC4 ANG ANK1 ANK3 ANKDD1A ANKEF1 ANKH
ANKIB1 ANKMY2 ANKRA2 ANKRD16 ANKRD18B ANKRD18DP ANKRD2 ANKRD20A11P ANKRD20A5P ANKRD24 ANKRD26P3 ANKRD29 ANKRD30B ANKRD31 ANKRD33 ANKRD34C ANKRD45 ANKRD49 ANKRD53 ANKRD6 ANKS1A ANKS1B ANKUB1 ANO10 ANO3
ANO5 ANPEP ANXA2P2 ANXA4 ANXA7 AOAH AOX1 AP1AR AP1M2 AP2M1 AP3B2 AP3M1 AP3S1 AP4B1 AP4E1 AP5Z1 APBA3 APBB1IP APBB2 APCDD1L APLF APMAP APOA1 APOA5 APOB
APOBEC3B APOBEC3C APOBEC3D APOBEC3F APOBEC3G APOC3 APOL6 APOOL APTX AQP3 AQP4 AQP7P1 ARF1 ARFGAP3 ARFIP1 ARFIP2 ARFRP1 ARHGAP10 ARHGAP18 ARHGAP24 ARHGAP32 ARHGAP6 ARHGEF16 ARHGEF25 ARHGEF6
ARHGEF7 ARL1 ARL15 ARL16 ARL3 ARL6 ARL6IP1 ARMC3 ARMCX6 ARMH1 ARPC1B ARRDC1 ARRDC1-AS1 ARRDC2 ART5 ARV1 ARVCF ASAH2B ASAP1 ASB3 ASCL1 ASH2L ASIC2 ASIC4 ASNS
ASPHD1 ASTN2 ATAD3B ATE1 ATF1 ATF7IP2 ATG16L2 ATG2A ATG2B ATG3 ATG4D ATG5 ATG9A ATIC ATM ATOH7 ATP10D ATP12A ATP1A1-AS1 ATP2A1 ATP2A3 ATP2C1 ATP2C2 ATP5IF1 ATP5MC1
ATP5ME ATP5MJ ATP5PD ATP5PF ATP6AP2 ATP6V1D ATP6V1E2 ATP8A1 ATP8A2 ATP8B2 ATP9A ATXN7 AUP1 AURKA AURKC AVPR2 AXDND1 AZGP1 B3GALNT1 B3GALT5-AS1 B3GNT4 B3GNT9 B4GALT2 B4GALT6 B4GALT7
BABAM1 BABAM2 BACC1 BACE1 BAG1 BAIAP2L1 BANF1 BANF2 BAP1 BATF2 BATF3 BBIP1 BBOF1 BBS12 BBS5 BCAM BCAS3 BCCIP BCDIN3D BCHE BCKDHA BCL10 BCL11A BCL2L12 BCL7B
BCO1 BCO2 BCRP2 BCRP3 BCS1L BDKRB2 BEAN1 BEGAIN BEX2 BFAR BHLHA15 BHLHE23 BHMT BICC1 BICDL1 BIN1 BIRC2 BIVM BLK BLOC1S1 BLOC1S1-RDH5 BLOC1S3 BLOC1S5 BLOC1S5-TXNDC5 BLTP2
BLVRB BLZF1 BMI1 BMP3 BMP5 BMP6 BMP8A BMPER BNC2 BOLA3 BOLA3-DT BOLL BOP1 BORA BPGM BRAF BRAP BRCA1 BRCA2 BRCC3 BRD3OS BRD8 BRF1 BRICD5 BRIX1
BRME1 BRMS1L BROX BRPF1 BSN-DT BTBD10 BTBD8 BTBD9 BTC BTG4 BTN3A2 BTN3A3 BUD13 BZW2 C10orf120 C10orf53 C11orf52 C14orf119 C14orf132 C14orf180 C14orf39 C15orf61 C16orf46 C17orf58 C17orf75
C18ORF21 C18orf54 C19orf38 C1orf35 C1orf50 C1orf53 C1orf74 C1RL C1S C21orf58 C22orf31 C3orf38 C3orf49 C3orf52 C3orf62 C4orf33 C4orf36 C4orf51 C5orf15 C5orf22 C5orf52 C6orf118 C6orf120 C6orf52 C7orf57
C8G C8orf33 C8orf44 C8orf44-SGK3 C8orf48 C9orf50 CA13 CA2 CA3 CA4 CA5B CA7 CA8 CABCOCO1 CABYR CACNA1A CACNA1C CACNA1D CACNA2D2 CACNB1 CACNB2 CACNB4 CACNG3 CACTIN-AS1 CADPS2
CALB1 CALB2 CALCB CALCRL CALHM3 CALML4 CAMK1D CAMSAP1 CAMSAP3 CAMTA2 CAND2 CAP2 CAPG CAPNS1 CAPS2 CAPSL CARD11 CARD19 CARD9 CARF CARINH CARMN CARTPT CASC15 CASQ1
CASTOR1 CATIP CATSPERE CATSPERT CAV2 CBX8 CC2D1A CCBE1 CCDC121 CCDC127 CCDC13 CCDC137 CCDC138 CCDC140 CCDC144CP CCDC149 CCDC150 CCDC152 CCDC170 CCDC171 CCDC178 CCDC18 CCDC180 CCDC185 CCDC22
CCDC28A CCDC3 CCDC38 CCDC39 CCDC43 CCDC59 CCDC62 CCDC66 CCDC68 CCDC69 CCDC74A CCDC74B CCDC81 CCDC82 CCDC83 CCDC92 CCKBR CCL25 CCM2 CCNA1 CCNE1 CCPG1 CCR1 CCSER1 CCT5
CCZ1 CD109 CD274 CD2BP2 CD300LG CD34 CD40 CD55 CD58 CD8A CD8B CD93 CDC123 CDC23 CDC26 CDC40 CDC42SE1 CDC73 CDCA3 CDCA5 CDCA8 CDCP2 CDH1 CDH18 CDH3
CDH4 CDH5 CDH9 CDK15 CDK16 CDK5RAP2 CDK5RAP3 CDKL2 CDKL4 CDKN2D CDNF CDR2L CDS1 CDV3 CDYL CDYL2 CEBPA CECR7 CEL CELF4 CELF6 CELSR3 CEMIP CENATAC CENPBD1P
CENPE CENPH CENPI CENPL CENPN CENPP CENPQ CEP126 CEP131 CEP135 CEP15 CEP19 CEP295 CEP57 CEP63 CEP70 CEP72 CEP97 CER1 CERCAM CERK CERKL CERS2 CERS3 CERT1
CES1P1 CES3 CETN4P CFAP100 CFAP119 CFAP126 CFAP144 CFAP161 CFAP206 CFAP210 CFAP221 CFAP263 CFAP299 CFAP36 CFAP410 CFAP418 CFAP43 CFAP44 CFAP46 CFAP47 CFAP53 CFAP58 CFAP61 CFAP65 CFAP68
CFAP69 CFAP70 CFAP74 CFAP77 CFAP90 CFAP91 CFTR CGGBP1 CGNL1 CH25H CHAC2 CHCHD4 CHCHD5 CHCHD6 CHCHD7 CHD1 CHEK2 CHERP CHFR CHGA CHGB CHI3L2 CHKA CHLSN CHM
CHMP2B CHMP4A CHMP4C CHMP5 CHP2 CHRD CHRDL2 CHRNA5 CHRNB4 CHST4 CHST8 CHSY3 CHTF18 CIAPIN1 CIART CIB2 CIDECP1 CILK1 CIMIP6 CIRSR CISD2 CISH CKAP2 CKLF CKLF-CMTM1
CKMT2 CLASP1 CLCN6 CLDN1 CLDN22 CLDN3 CLEC11A CLEC16A CLEC18B CLEC18C CLEC2B CLEC2L CLEC3B CLGN CLHC1 CLIC2 CLMB CLMN CLN6 CLPSL2 CLPTM1L CLSTN2 CLTB CLUL1 CLVS1
CLXN CLYBL CMBL CMC1 CMC2 CMC4 CMKLR1 CMKLR2 CMPK2 CMTM2 CMTM5 CMTM8 CNBD2 CNMD CNOT11 CNOT4 CNP CNPPD1 CNPY2 CNTN1 CNTN4 CNTN6 CNTNAP2 CNTNAP4 CNTNAP5
COA4 COA6 COBLL1 COG1 COG8 COL13A1 COL14A1 COL15A1 COL18A1 COL21A1 COL24A1 COL25A1 COL28A1 COL4A3 COL4A4 COL5A3 COL6A2 COL6A5 COL7A1 COLEC11 COLEC12 COMMD10 COMMD2 COMMD3 COMMD3-BMI1
COMMD6 COMMD7 COMT COMTD1 COPA COPG2 COPS2 COPS8 COQ3 COQ5 COQ9 CORO2A COX10 COX15 COX4I1 COX5B COX6A2 COXFA4L3 CPAMD8 CPED1 CPLX1 CPNE7 CPSF4 CPVL CPZ
CR1 CR2 CRACDL CRACR2A CREB3 CREG2 CRELD2 CRIP3 CRISPLD2 CRLS1 CRPPA CRX CRYGD CRYGN CSMD2 CSNK1G2-AS1 CSPG4 CSPP1 CST3 CSTF2 CT62 CTNNA2 CTNNAL1 CTNND2 CTNS
CTR9 CTSC CTSH CTSZ CTTN CTU1 CTXN2 CUL9 CUTC CWC15 CWH43 CXADR CXCL1 CXCL12 CXCL17 CXCL2 CXCL3 CXCL5 CXCL6 CXXC4 CYB561A3 CYB5R1 CYB5R2 CYC1 CYP1B1
CYP2J2 CYP2S1 CYP2U1 CYP2W1 CYP46A1 CYP4F12 CYP4F22 CYP4F24P CYP4V2 CYP4X1 CYRIB CYTH2 CYTL1 CYYR1 CZIB DAAM1 DAAM2 DACH1 DACH2 DACT2 DACT3 DAGLB DAPK2 DAPK3 DARS2
DAW1 DBIL5P DBX1 DCAF11 DCAF12L1 DCAF12L2 DCAF13 DCAF6 DCAKD DCBLD1 DCHS2 DCLRE1B DCT DCTN2 DCTN4 DCTN5 DCUN1D2 DDIT4L DDO DDX11 DDX11L2 DDX12P DDX27 DDX51 DDX54
DDX60 DDX60L DEF8 DEMA1 DENND10 DENND10P1 DENND2C DENR DERA DERL2 DES DESI1 DEUP1 DFFB DGAT2 DGKD DGKE DGKK DGLUCY DHDDS DHFR DHODH DHRS4 DHRS4L2 DHRS7C
DHX29 DHX30 DHX32 DHX38 DHX57 DICER1 DIP2A DIPK1A DIRAS1 DIRAS2 DIRAS3 DKC1 DKK1 DKK4 DLAT DLEU2 DLEU7 DLGAP1 DLK1 DLL1 DLX5 DMAC2L DMAP1 DMRT1 DMRT2
DMRTA1 DMRTA2 DNAAF11 DNAAF2 DNAAF3 DNAAF9 DNAH1 DNAH10 DNAH14 DNAH8 DNAH9 DNAI2 DNAI7 DNAJB1 DNAJB14 DNAJB9 DNAJC10 DNAJC18 DNAJC19 DNAJC28 DNAJC3 DNAL4 DNASE1L1 DNM1 DNMT3B
DNPEP DOC2GP DOCK2 DOCK6 DOCK8 DOCK9 DOK6 DPCD DPH2 DPH3 DPH6 DPP6 DPP7 DPY19L2P4 DPY19L3 DPY30 DPYS DPYSL2 DPYSL3 DPYSL4 DRAM1 DRAM2 DRC11 DRC2 DRC7
DRD1 DRD2 DRG1 DROSHA DSCAM DTHD1 DTL DTNBP1 DTX3 DTYMK DUOX1 DUS2 DUSP15 DUSP18 DUSP23 DUSP28 DXO DYNC2LI1 DYNLL1 DYNLRB2 DYNLT3 E2F8 EARS2 EBF2 EBI3
EBP ECH1 ECHDC3 ECI1 ECM2 ECRG4 ECSIT EDA EDEM2 EDF1 EDN1 EEF1A2 EEF1B2 EEF1D EEF1DP3 EEF2KMT EEFSEC EEIG2 EFCAB11 EFCAB13 EFCAB7 EFHD1 EFNA1 EFNB3 EGFL6
EGFLAM EGR3 EHD4 EHHADH EHMT1 EID2 EID3 EIF2AK2 EIF2B1 EIF3D EIF3G EIF3I EIF3K EIF4A3 EIF4E3 EIF4EBP3 EIF5B ELAC2 ELAPOR2 ELAVL3 ELAVL4 ELFN2 ELMOD3 ELOF1 ELOVL3
ELOVL4 ELOVL7 ELP1 ELP2 ELP6 EMB EMBP1 EMC4 EMC8 EME1 EMILIN1 EML1 EML5 EMSY EMX1 ENDOU ENG ENKUR ENO4 ENPP1 ENPP4 ENPP5 ENTPD3 ENTPD5 ENTPD7
ENTPD8 ENTREP2 EP400 EPAS1 EPB41L3 EPCAM EPG5 EPHA10 EPHA3 EPHA4 EPHA8 EPHB2 EPHB6 EPHX2 EPM2A EPO ERAL1 ERBB2 ERC2 ERCC3 ERCC6 ERCC8 EREG ERG28 ERI2
ERICH3 ERICH5 ERICH6 ERICH6B ERLEC1 ERLIN1 ERMARD ERN2 ERO1B ERVMER34-1 ESCO2 ESF1 ESRP1 ESRRG ESX1 ESYT2 ESYT3 ETF1 ETFRF1 ETV7 EVI5L EXD3 EXO5 EXOC7 EXOSC2
EXOSC5 EXPH5 EXT2 EYA1 EYS F11 F11R F13A1 F5 FA2H FADS1 FADS6 FAHD1 FAHD2A FAHD2B FAM110C FAM117B FAM124B FAM135B FAM13B FAM13C FAM149A FAM151B FAM161A FAM161B
FAM162B FAM168B FAM171A1 FAM174B FAM178B FAM184B FAM201A FAM20A FAM216A FAM218A FAM229B FAM241A FAM241B FAM32A FAM3B FAM43A FAM47E-STBD1 FAM50B FAM66B FAM76A FAM76B FAM78A FAM81A FAM86B2 FAM86C1P
FAM86C2P FAM86DP FAM86EP FAM86FP FAM89A FAM89B FANCB FANCE FAP FASTKD3 FBF1 FBH1 FBLIM1 FBLL1 FBN3 FBXL20 FBXL21P FBXL9P FBXO17 FBXO25 FBXO39 FBXO41 FBXO47 FBXO48 FBXO8
FCHSD1 FEN1 FER1L5 FERD3L FERMT3 FERRY3 FETUB FGD1 FGD6 FGF1 FGF12 FGF14 FGF18 FGF23 FGF5 FGF7 FGF8 FGFBP3 FGFR1OP2 FGGY FGL2 FHIP1A FHIP2B FHL2 FHOD3
FIGLA FIGNL1 FKBP10 FKBP11 FKBP3 FKBP8 FKTN FLJ21408 FLJ22184 FLJ36777 FLT3 FLT4 FLYWCH2 FMC1 FMN1 FMO2 FMO4 FN1 FNDC4 FNTB FOXA3 FOXC2 FOXD2 FOXE1 FOXI3
FOXL2 FOXL2NB FOXM1 FOXN4 FOXP4 FRAS1 FRAT2 FREM3 FRG1 FRMD3 FRMPD4 FRRS1L FRS3 FRY FRZB FSBP FSD1L FSTL5 FTO FTSJ3 FUCA1 FUCA2 FUZ FXN FXYD3
FYB2 G6PD GAB2 GABPA GABRA2 GABRA3 GABRA5 GABRD GABRE GABRG2 GABRG3 GABRP GADL1 GAL GALK1 GALNS GALNT3 GALNT4 GALNT9 GALNTL6 GALR1 GAPVD1 GARIN2 GARIN5A GARNL3
GARS1 GART GAS2 GAS7 GASK1A GATA5 GBE1 GBP4 GBP5 GBX1 GCC1 GCGR GCLC GDAP1L1 GDAP2 GDF10 GDF11 GDF5 GEMIN4 GEN1 GET4 GFOD2 GFRA2 GFRA3 GGACT
GGCX GGT1 GGT5 GHR GIMAP2 GIPC2 GIPR GJA4 GJB2 GJB6 GJC3 GJD2 GK3 GKAP1 GLB1 GLDN GLE1 GLIPR1 GLIS3 GLMN GLO1 GLOD4 GLP1R GLRA1 GLRA3
GLRB GLRX GLRX5 GLT8D2 GLUD2 GLYATL1 GMDS GMEB1 GMNC GMPPA GMPR GNA13 GNAL GNG3 GNL3L GNMT GOLGA1 GOLGA5 GOLGA7B GOLT1A GOLT1B GON7 GORAB GOT1 GOT1L1
GPAT3 GPATCH1 GPATCH11 GPATCH4 GPC3 GPC5 GPKOW GPN1 GPN3 GPR137C GPR139 GPR150 GPR151 GPR156 GPR176 GPR22 GPR27 GPR50 GPR6 GPR63 GPR68 GPR75 GPR75-ASB3 GPR78 GPR83
GPRC5C GPRIN3 GPSM1 GPX1 GREB1L GREM1 GREM2 GRHL2 GRHL3 GRIN2D GRIN3A GRINA GRIP1 GRK3 GRM2 GRM8 GRP GRPEL1 GRTP1 GRWD1 GSAP GSC2 GSDMD GSG1L GSTM4
GTF2H1 GTF2H2C GTF2H2C_2 GTF2H3 GTF2H5 GTPBP4 GUCA2A GUCY2D GUCY2EP GUSBP2 GUSBP5 GYS1 H1-10 H1-10-AS1 H2BC18 H2BC5 H2BP1 H3C3 H3C6 H4C3 H4C9 H6PD HACD1 HACD4 HACL1
HAGH HAP1 HAPLN1 HAR1A HARS1 HARS2 HAS2-AS1 HAUS5 HAX1 HBM HCCS HCG11 HCG25 HCG4 HCK HCN1 HCN2 HCRTR1 HDAC6 HDAC8 HDAC9 HDC HEATR5B HEATR6 HEBP1
HEBP2 HECW1 HELB HELQ HELZ2 HENMT1 HERC1 HERC3 HERC6 HES3 HES4 HESX1 HEY2 HFM1 HGF HGS HHIPL1 HIBADH HID1 HLA-L HLCS HLF HLX HMCN1 HMGCL
HMGCLL1 HMGN2 HMMR HMSD HNF1A-AS1 HNRNPAB HOGA1 HOMER2 HOMER3 HOOK1 HOOK3 HOXB5 HOXD1 HOXD13 HPCA HPCAL4 HPDL HPGD HPN HPS4 HPSE HRCT1 HRH2 HRH3 HS3ST2
HS3ST4 HS6ST3 HSCB HSD11B1 HSD17B10 HSD17B14 HSF1 HSF2BP HSPA14 HSPA2 HSPB6 HSPBAP1 HTR1E HTR3A HTR5A HTR7 HTR7P1 HYCC2 HYDIN HYI HYKK IARS1 IBA57 ICA1L ICAM1
ICE1 ICOSLG ID2 IDH3A IDH3B IDH3G IDNK IER5 IFI27L2 IFI44L IFIH1 IFIT1 IFNLR1 IFT20 IFT52 IFT57 IFT88 IGF2BP1 IGFBP1 IGFBP3 IGFBP6 IGFL4 IGLON5 IK IKZF1
IKZF3 IKZF4 IKZF5 IL10RA IL10RB IL15 IL17D IL17REL IL1RAP IL1RAPL2 IL2RB IL4R IL5RA IL7 ILK IMPA1 INAFM1 INF2 INKA1 INO80E INPP1 INPP4B INPP5J INPP5K INSYN2A
INTS1 INTS10 INTS13 INTS15 INTS7 IPO11 IPO8 IPO9 IQCK IQSEC3 IRAK1 IRAK1BP1 IRAK4 IRF2BP2 IRF8 IRS4 IRX3 IRX4 IRX5 IRX6 ISG20 ISL1 ISLR2 ISM2 ISOC2
ISY1 ISY1-RAB43 ITGA1 ITGA11 ITGA5 ITGA8 ITGAX ITGB3 ITGB3BP ITGB4 ITIH5 ITPKA ITPR3 ITSN2 IWS1 IZUMO1 JAG2 JAK2 JAZF1 JKAMP JMJD7 JMJD7-PLA2G4B JPH2 JRKL KALRN
KANK4 KARS1 KATNAL2 KATNB1 KATNIP KBTBD3 KCNA1 KCNA4 KCNA5 KCNA6 KCNA7 KCNAB2 KCNB2 KCNC3 KCND2 KCND3 KCNG3 KCNG4 KCNH1 KCNH6 KCNH7 KCNIP4 KCNJ13 KCNJ16 KCNJ3
KCNJ5 KCNJ8 KCNJ9 KCNK1 KCNK12 KCNK13 KCNK3 KCNK5 KCNK9 KCNMA1 KCNN2 KCNN4 KCNQ1 KCNQ5 KCNS2 KCNS3 KCNT1 KCNT2 KCNV1 KCTD12 KCTD19 KCTD2 KCTD7 KCTD9 KDF1
KDM2A KDM4D KDM6A KDM6B KDR KDSR KHDRBS2 KIAA0040 KIAA0232 KIAA0319 KIAA0408 KIAA0513 KIAA0586 KIAA0825 KIAA0930 KIAA1217 KIAA1328 KICS2 KIF17 KIF18A KIF20A KIF21B KIF27 KIF6 KIF9
KIRREL2 KIRREL3 KIT KIZ KL KLC2 KLF14 KLF4 KLF5 KLHDC1 KLHDC4 KLHDC7A KLHL18 KLHL2 KLHL30 KLHL32 KLHL33 KLHL36 KLHL40 KLK13 KLK6 KLK7 KLRG2 KMO KNCN
KPTN KRABD4 KREMEN2 KRIT1 KRT18 KRT19 KRT23 KRT7 KRT72 KRTAP10-10 KRTAP10-4 KRTAP10-6 KRTAP12-2 KY KYAT1 L2HGDH L3HYPDH L3MBTL1 LAD1 LAMA2 LAMA3 LAMB1 LAMB2 LAMC3 LAMTOR5
LANCL1 LAPTM4B LCA5 LCE1D LCLAT1 LCTL LDAH LDHC LDLRAP1 LDOC1 LENG8 LEO1 LEP LGALS12 LGALS8-AS1 LGI2 LGMN LGR5 LGR6 LHFPL1 LHFPL3 LHFPL5 LIG1 LIMA1 LIMD2
LIMK1 LIMK2 LIMS2 LIN28A LIN52 LINC00115 LINC00240 LINC00310 LINC00323 LINC00327 LINC00336 LINC00339 LINC00421 LINC00467 LINC00473 LINC00485 LINC00488 LINC00511 LINC00575 LINC00597 LINC00652 LINC00696 LINC00862 LINC02381 LINC02870
LINC02872 LINC02880 LINC02897 LINC02902 LINC02908 LINC02913 LINC03040 LINS1 LIPT1 LIPT2 LIX1L LLGL2 LLPH LMBR1 LMNTD1 LMO1 LMTK1 LNPEP LNPK LNX1 LOC100128288 LOC100128398 LOC100128531 LOC100129361 LOC100129620
LOC100130264 LOC100130705 LOC100130950 LOC100130992 LOC100131347 LOC100132146 LOC100132356 LOC100134868 LOC100270746 LOC100287015 LOC100288069 LOC100288846 LOC100288974 LOC100379224 LOC100499484 LOC100499489 LOC100505666 LOC100505715 LOC100505912 LOC100506023 LOC100506178 LOC100506314 LOC100506469 LOC100506746 LOC100507250
LOC100507462 LOC100507564 LOC100631378 LOC145837 LOC145845 LOC150935 LOC151484 LOC155060 LOC200726 LOC220729 LOC283194 LOC283683 LOC283731 LOC284648 LOC285626 LOC286059 LOC286189 LOC339803 LOC339807 LOC339874 LOC344967 LOC375196 LOC389033 LOC389332 LOC389705
LOC389765 LOC392232 LOC440040 LOC440117 LOC440461 LOC440896 LOC441242 LOC554206 LOC643201 LOC643923 LOC644145 LOC644172 LOC644554 LOC645434 LOC645513 LOC646268 LOC646626 LOC646762 LOC646999 LOC648987 LOC653653 LOC728024 LOC728819 LOC729609 LOC730101
LOC730102 LOC81691 LONRF3 LOXL1 LPAR3 LPCAT2 LPCAT4 LPIN1 LPIN2 LPL LRCH4 LRFN2 LRFN4 LRP1B LRP2 LRP3 LRRC15 LRRC3 LRRC34 LRRC36 LRRC37A3 LRRC38 LRRC41 LRRC61 LRRC8A
LRRC8C LRRIQ1 LRRK1 LRRK2 LSG1 LSM14B LSM3 LSM5 LSM7 LSR LTAP1 LTB4R2 LTV1 LUM LURAP1L LVRN LY6D LY6S-AS1 LY75 LY75-CD302 LYAR LYPD6 LYRM2 M1AP MAB21L1
MAB21L2 MACROD1 MACROD2 MAF1 MAFB MAGEH1 MAGEL2 MAGI2 MAGOH MAK16 MALT1 MAN2B2 MAN2C1 MANBA MANEA MANSC1 MAOA MAP1LC3B2 MAP3K13 MAP3K21 MAP3K5 MAP3K6 MAP3K9 MAPK3 MAPK8IP2
MAPKAPK5-AS1 MARCHF1 MARCHF11 MARCHF4 MARCHF6 MARCKSL1 MARK2P9 MARVELD1 MARVELD2 MASP1 MASTL MATN2 MATN3 MAU2 MBD4 MBD6 MBLAC2 MBOAT7 MBTPS2 MCAM MCEE MCFD2 MCHR2 MCM3AP MCM4
MCM5 MCM8 MCMDC2 MCOLN3 MCPH1 MCRS1 MCTP1 MDK MECOM MED11 MED12 MED18 MED23 MED8 MEF2A MEIOB MEIOC MELTF MELTF-AS1 MEOX2 MESP2 MET METRN METTL14 METTL15
METTL16 METTL18 METTL21A METTL22 METTL25 METTL2B METTL4 METTL8 MEX3D MFSD2B MFSD6 MFSD6L MFSD8 MGARP MGC12916 MGC2889 MGMT MIA3 MICAL2 MICALL2 MIDEAS MIMS1 MINDY1 MIPOL1 MIR1-1HG
MIR10B MIR124-3 MIR1248 MIR1257 MIR1258 MIR125A MIR128-1 MIR128-2 MIR133A1 MIR137 MIR152 MIR1537 MIR193A MIR193B MIR199B MRNIP MRPL58 MTNAP1 NALF2 NDUFAF8 NMRAL2P ODR4 OTULINL PCARE PCOTH
PEAK3 PGGHG PHF24 PLAAT5 PLPPR3 PLPPR5 POGLUT2 POLR1G POU2AF3 PPDPFL PRECSIT PRORP PRXL2B PRXL2C PSMA3-AS1 PSME3IP1 QNG1 QTMAN RBIS RELCH RETREG1 RETREG2 RIDA RIGI RTL10
SACK1B SACK1H SAXO6 SELENOI SHISAL2B SIRAL2 SLC33A2 SLC60A2 SLC67A2 SLC75A1 SLEAR SLF1 SLIRP-OT1 SPACA9 SPMIP3 SPMIP4 SPMIP5 SPRING1 TEDC2 TEKTL1 TENT5C TEPSIN TLCD3B TMEM267 TMEM272
TMT1A TSLIG3C TWNK UQCC4 VCF1 VCF2 VPS50 VSIR WASHC2C WASHC5 YJU2 ZNF473CR ZNG1A
